Kinase: CSNK2A1 (casein kinase 2 alpha 1)
Species: Homo sapiens
Database: KEA3, GTEx.coexp library
Content: genes co-expressed with the kinase across GTEx samples

Co-expressed genes (300):
ABCE1, ABCF1, ABCF2, ABRAXAS2, ADSL, AFG3L2, AIMP2, ANAPC1, AP4E1, APOOL, BCL2L13, BMS1, BRCC3, BRF2, BTF3L4, BYSL, C1QBP, C5orf22, CCDC43, CCDC47, CCT6A, CCT8, CDK7, CDV3, CEBPZ,
CEP20, CHAC2, CHAF1A, CHCHD3, CLPX, CNOT7, COA7, COPS3, COPS4, COX10, CPSF2, CUL2, CUL4A, CUL5, CYB5R1, DAP3, DCAF6, DCUN1D5, DDX1, DDX28, DENR, DHX32, DKC1, DLEU1, DMAC2L,
DNAAF10, DNAAF2, DNAJA3, DNAJC11, DNAJC24, DPH5, E2F8, EARS2, EFL1, EFTUD2, EIF2S1, EIF2S2, EIF3A, EIF3C, EIF3I, EIF3J, EIF4G1, EIF4H, EMC6, EXOC4, EXOSC5, EXOSC7, FAF1, FAN1, FARSB,
FASTKD2, FASTKD4, FASTKD5, FBXO22, FHIP1A, FYTTD1, G3BP1, GART, GEMIN2, GEMIN5, GFM1, GFM2, GLRX3, GNPAT, GOLGA4, GPN1, GRSF1, GTF3C3, GTF3C4, GTPBP4, GTPBP8, GUF1, HAT1, HBS1L, HCCS,
HECTD1, HGH1, HIF1AN, HMGN3-AS1, HSPA9, IARS2, INTS13, KARS1, KLHL27, KNOP1, KPNA3, KPNA6, KRR1, KTN1-AS1, L2HGDH, LARS1, LEO1, LIAS, LINC02541, LRPPRC, MARS2, MDH2, MED20, METAP2, METTL13,
METTL15, METTL2A, MFAP1, MIOS, MIX23, MMADHC, MOCS3, MRM2, MRM3, MRPL1, MRPL14, MRPL15, MRPL19, MRPL3, MRPL36, MRPL37, MRPL39, MRPL44, MRPL58, MRPS10, MRPS16, MRPS18A, MRPS18B, MRPS22, MRPS27,
MRPS30, MRPS33, MRPS35, MRPS9, MTIF2, MTREX, MTX2, NAA15, NAA30, NAA35, NAA50, NARS2, NDC1, NEU3, NIF3L1, NIFK, NLN, NOA1, NOC2L, NOL10, NOL11, NOP14, NOP16, NOP9, NUDT15,
NUDT19, NUFIP1, NUP37, OGFOD1, OIP5, OLA1, PA2G4, PABPC4, PALB2, PARG, PARS2, PCBD2, PDAP1, PDCD2L, PGAM5, PIGN, PITPNA-AS1, PLAA, POLDIP2, POLE3, POLR1A, POLR1B, POLR1G, POLR2B, POLR3B,
POLR3D, POPDC3, PPP1CC, PREP, PRKAR2A, PRMT5, PSMA2, PSMB2, PSMB5, PSMC1, PSMC2, PSMD1, PSMD11, PSMD12, PSMD14, PSMD2, PSMD3, PSMD7, PTCD2, PUDP, PYROXD1, QRSL1, RAD23B, RAD50, REXO4,
RFX7, RIOK2, RNASEH1, RPA1, RPAP1, RPAP3, RPF2, RPP14, RPUSD2, RPUSD4, RRM1, RRP15, RRS1, RSL1D1, RTN4IP1, SAMM50, SCO1, SENP8, SERBP1, SHQ1, SLC25A46, SLC9A7, SMAP1, SMG1P6, SPRTN,
SRP68, STOML2, STX17, TATDN1, TFB1M, TFB2M, TIMM29, TIMM8A, TIPRL, TMEM69, TNPO3, TOMM22, TRAP1, TRIAP1, TRMT10C, TRMT61B, TSLIG3A, TSR1, TTC27, TWNK, UBE2G1, UBE3A, UBE3C, UBFD1, UBQLN1,
UCHL3, USO1, USP14, UTP11, UTP15, UTP4, VCP, VDAC1, VDAC2, VTA1, VWA8, WAPL, WDR12, WDR3, WDR43, YARS2, YME1L1, ZBTB43, ZC3H15, ZCCHC4, ZNF485, ZNF770, ZNF778, ZRANB3, ZW10
